Transcription factor: ZNF235 (zinc finger protein 235)
Species: Homo sapiens
Database: ChEA3 tissue library, lung
Content: genes co-expressed with the factor in samples of this tissue

Co-expressed genes (300):
UNC93B6 ATP8A2P2 RP11-397P13.6 KHDC1 FSD2 IL6STP1 MSH5 NOP58 BMPR1AP2 CCAR1 RBMX AC124914.3 NOM1 NCOR1 THADA KARS1P3 GNL3 RP11-680G24.1 C11orf42 NRBF2P5 ANKRD36B RP11-510I21.1 RP11-584P21.4 CCDC142 YES1P1
RP11-488L18.1 RP11-60C6.5 CH17-125A10.1 AC136352.3 RP5-934G17.6 FTH1P11 CTD-2561J22.3 RP11-451M19.2 SYCP2L RP11-589M4.4 MTCO3P43 RP11-10L12.2 EID3 EDRF1 ZNF227 AC025335.1 BCKDHB NAP1L1P2 GINS4 RPL23A SPRYD4 NPM1P14 PMS2P3 HSF5 ZFAND4
PRORSD1P SMG1P3 SDAD1P2 PTCD3 RP11-261C10.7 ZNF207 FABP5P11 RP11-33B1.1 TRO RLIMP1 PPP1R3E TPI1P3 COG8 PMS2P9 TRIM63 PANO1 RIC8B LRRC37A3 ZNF782 DBF4B USP45 CTD-2006C1.13 HSP90AB3P ATR RABGGTB
ERCC6L2 ZNF253 ZNF724 ASXL2 C19orf48P LMBR1 GCFC2 RP11-701H24.9 BIRC6 OSGEP ATAD2B CNOT4 C2orf42 MIA2 YAF2 RNF121 AC069063.2 SNHG28 HTR7P1 ATP5MK SPICE1 CEP295 ANKRD36 SNHG32 RTTN
VENTXP4 AC141586.5 RP11-767L7.1 SPDYE3 GGTLC2 VPS33A HELLS RDH13 DNAH14 BORCS5 MRPL37P1 SETP5 KLHDC4 CTB-2L9.1 COX18 DEPDC5 TMEM239 MPP4 CTC-559E9.6 AC009967.3 POMK ZCCHC9 GAREM2 PIK3R4 MYH3
UBAP2 RPS27P25 NDUFAF7 EIF4A2 ADGRF3 RBM14-RBM4 MTATP6P19 DCAF17 L3HYPDH NPHP3-ACAD11 IFT80 ZNF280C RP11-266L9.4 SDHAF4 NPAT ZNF221 CTB-159G17.3 PNPT1 LDHAL6A SEPTIN7P2 SPMIP8 LLNLF-173C4.1 ZNF283 RBM39 SERINC4
POLQ ZNF789 GPR135 EEF1AKMT2 MKLN1 C12orf57 TCP11L1 AP000347.2 CCDC74BP1 RP3-449O17.1 SYNRG ZNF507 DDX55 ZNF75A ZNF611 AACS ZNF708 AHI1 DIS3L2 RP11-540D14.8 LINS1 ISLR2 ZNF586 HIGD2B DDX12P
TPTE2P5 TRPM7 NBEA MORN1 YPEL1 SCAND3 AFG2A AC011295.1 PABIR3 TTC21B RAB11FIP1P1 ZNF148 SFXN5 FCGR2A RP11-302M6.4 SLC4A7 RP11-364B6.2 VPS33B RPAIN RP11-668G10.2 RPL10P14 EEF1A1P11 CSKMT RP11-262H14.5 NDUFB4P2
AUNIP CTD-2026D20.3 RP11-407P2.1 CCNT2 RP1-228H13.1 RP3-407E4.4 WRN ARMH3 GEN1 AP000687.1 CCDC157 RP11-483G21.3 PDE4D MPV17L RP11-1021N1.1 RBM33 RP11-195F19.5 PHOSPHO2 TAF1D OTUD6A TAS2R18P ZNF852 PSMD10P1 DENND1A SMYD4
H2BC15 ILKAP THAP6 AC012358.4 RP11-51L5.5 INVS ANAPC1P1 ZNF451 MTND2P2 RP11-57G10.1 RP11-371E8.4 RPL26P37 LNP1 G2E3 SMG1P5 PMS2P4 ZNF141 RP11-77H9.1 RP11-22B23.1 CPLANE1 COG5 TBC1D31 DCAF1 H4C16 ANKRD18A
DUSP28 CROCCP2 ACAD9 RRP7BP FDXACB1 RP11-753C18.8 HNRNPA3P7 MTF1 RP11-762I7.5 KANSL1L HMGN2P4 RP11-176H8.3 ZNF540 AAK1 NOC3L METTL1 ZNF660 CEP83 LRCH3 NUP43 RP11-6J24.3 SRBD1 PM20D1 MRPL49P1 CTD-2224J9.4
CT62 DKC1 FBXW8 INKA2 RBM15 RP11-1264N5.1 SLC71A3P RP11-488C13.1 KDM2B EXOSC3 TMC5 MPHOSPH9 SHLD2P2 KIF4B PSMD10P2 CDS2 TAS2R3 LCTL TRAPPC12 EDDM3DP EMSY KHDC4 NDUFS7 SUZ12 SEC61A2
